Organism: Xenopus tropicalis
Source: Gene Ontology annotations
Aspect: biological process
Evidence codes: IEA electronic annotation

Genes annotated directly (1):
- spart (spartin): acts upstream of or within, IEA

GO term: lipophagy
The selective degradation of lipid droplets by macroautophagy.
Identifier: GO:0061724
Parent terms: is a macroautophagy
